# ZNF687 (zinc finger protein 687)

Organism: Homo sapiens
Source: ChEA3 tissue library, skin
Content: genes co-expressed with the factor in samples of this tissue

Co-expressed genes (300):
GTPBP1, ZNF496, STRN4, PELP1, SMARCD1, SYMPK, MED22, TRIM28, ZNF646, AKAP8L, SMARCA4, MTA1, SMG5, INTS1, FBXL19, TRAF4, ACIN1, MID1IP1, LLGL1, BAG6, DCAF15, TKT, CCAR2, PTBP1, DHX34,
SPINDOC, PPP1R26, ATP13A2, USP19, NEURL4, CAD, N4BP3, SIN3B, CDK16, TRIM11, DGKZ, PRRC2A, RABL6, RP5-1187M17.10, MAFG, ATXN7L3, MED25, EPN1, PYGO2, CELSR3, GCN1, BRD2, ADGRL1, SREBF2, CARM1,
RCC2, DHX30, EGLN2, OGDHL, GRAMD1A, SND1, GOLGA2P7, POLRMT, RHOT2, SF3A2, DAZAP1, GTF3C1, PLCG1, MOGS, NACC1, RBM38, LONP1, AXIN1, LRWD1, YPEL4, PIAS4, BAHD1, ATP13A1, XAB2, RNF44,
PNKP, LEMD2, PPP2R1A, CBX2, OBSL1, VARS2, LZTS2, WDR6, KDM5C, SBF1, CARHSP1, TTLL12, DDX54, RALY, EXTL3, NDOR1, ARVCF, ANKRD13B, REXO1, SNAI3, HCFC1, SCAP, BCR, CNOT3, TCF3,
CBS, EEF2, ZMYM3, ZNF282, TAF6L, CSNK1D, ARID3B, MMP15, UPF1, NELFB, RAC3, PARD6A, BSG, ZNF205, ZNF598, UBA1, PDE9A, EHMT2, KLHL25, PDPR, HTR7, SLC39A1, AEN, AP3D1, ANKRD24,
RP11-667M19.9, RIMS4, EHMT1, ZNF777, TRAF7, CTB-50L17.10, SLC25A29, SLC37A4, ZCCHC3, PPRC1, UBE2O, SNAPC4, SPRY4, SNRPA, AOC2, TSSK6, LSR, HSF1, HGS, TMEM94, LSM14B, SLC12A4, MYBBP1A, CDC34, ATXN2L,
GRK6, DNM2, RPTOR, IER2, IGF2BP1, APEH, KHSRP, STARD3, DHX37, FZR1, NIPSNAP1, NECTIN2, TRAP1, RCOR2, NELFA, CAPN10, TMEM198, FBXO41, KLRG2, TICRR, DVL2, ZC3H3, PKD1P6, PYCR2, KLHDC3,
OAZ2, PTPRU, BRSK1, SCRIB, PLCB3, CECR2, PRMT1, INTS11, FOXK2, CHERP, AKT2, ZNF787, DOT1L, MARK4, VAC14, TOP3B, RNPS1, CASKIN2, PTPN23, CDK18, FKBP8, SALL4, ZFTRAF1, CNNM3, PCDHA11,
GIT1, YBX2, PHRF1, POLD1, DTX3, LIN28B, DHRS13, HIC2, RBM15B, INO80E, PRAG1, PSMD3, ERBB2, ITPK1, GOLGA2P10, KMT2B, SMARCB1, BTBD2, CEP131, SENP3, TRIM71, CIC, ARAP3, PLEKHG6, PDZD4,
FAM53C, ZNF574, NSMF, RTN4R, ZSWIM4, C16orf96, CH507-9B2.5, IFT140, AGAP3, ENTR1, SCAMP5, CBARP, BAZ2A, AMBRA1, ADD2, EPHB4, PRKCSH, POLG, DENND4B, TNNI3, U2AF2, PCDH1, CAMKV, RCE1, TMEM129,
MED24, TEAD2, SLC33A2, GGT7, LIN28A, KLC2, PRSS44P, NOP9, DAG1, KIF1A, ACVR2B, VRTN, SCAF1, ZNF653, BEND4, UBALD1, BCAR1, ETV4, ZIC5, ZBTB12, TPRN, MAP1S, RBM14, SLC29A2, PPP5C,
CLASRP, ZIC3, HIRA, GFER, ARMC5, DBNDD1, TCOF1, PHF21B, SLC45A3, ATF4, CYTH2, ATG4D, ILF3, CSNK1G2, HYOU1, SLC75A1, FAAP100, TAOK2, SGTA, SKIC2, STK11, IGF2BP3, SMO, RAB15, NCKIPSD
